# HT55 LARGE INTESTINE TenPx06

Organism: Homo sapiens
Source: Enrichr library CCLE Proteomics 2020
Set type: proteins with high abundance in a cell line or tissue by mass spectrometry
Resource: https://portals.broadinstitute.org/ccle

Genes (502):
ABCA10, ABCB11, ABCC3, ABHD15, ABHD17C, ABHD6, ABLIM1, ABLIM2, ACAA1, ACAA2, ACAT1, ACOX2, ACP3, ACSF3, ACSL5, ACSM3, ADCK1, ADD3, ADIRF, AFDN, AFF3, AGMAT, AKAP1, ALDH1B1, ALDH2,
ALPG, AMACR, ANKLE1, ANKRD31, ANKS4B, ANXA9, AP1S3, APLF, ARGLU1, ARHGAP32, ARHGEF10L, ARHGEF16, ARMC10, ARPC5L, ARRDC1, ASGR1, ASGR2, ATP8A1, ATP8B1, ATP9A, B3GALT5, BCKDHA, BCL7B, BDH1, BRI3BP,
C12orf43, C1orf53, C8orf82, C9orf85, CAB39L, CABLES2, CALM2, CALML3, CALML4, CAMKK1, CAPN13, CAPN5, CAT, CCDC141, CCL20, CD46, CDC42SE1, CDH17, CDH7, CDKL5, CDKN2AIP, CDX1, CEACAM5, CEBPG, CEL,
CEMIP, CERS6, CHCHD5, CHDH, CHI3L1, CHMP4B, CHMP4C, CIAO2A, CIB1, CIRSR, CISD3, CKMT1A, CKMT2, CLCN2, CLDN3, CLDN4, CLDN7, CLINT1, CLRN3, CLTCL1, CLYBL, CMC1, CMC2, CMC4, COL23A1,
COQ3, COQ5, COQ6, COQ7, COQ8A, COQ9, CORO2A, COX4I1, COX5A, COX5B, COX6B1, COX7A2, COX7C, CPT1A, CRB3, CRK, CTNNA2, CTSA, CTSH, CTSZ, CTTN, CYB5B, CYP2J2, CYP3A5, CYP4V2,
DAD1, DAGLA, DCHS2, DDAH1, DDC, DECR2, DHRSX, DMTN, DNAJC14, DOCK6, DPEP1, DRAM2, EAF1, ECHDC3, ECHS1, EDRF1, ENTPD5, ENTR1, EPB41L1, EPB41L4B, EPS8L3, ESRRB, ETFA, ETHE1, EXPH5,
F9, FA2H, FABP1, FAM151A, FAM193B, FCGRT, FGFR3, FHIP1B, FIS1, FREM1, FRMPD3, FUBP3, FUNDC2, FUT4, G6PC3, GADD45GIP1, GALNT12, GALNT3, GDPD3, GGH, GHITM, GID4, GK5, GLB1, GLB1L3,
GLIS3, GLOD4, GNAS, GPA33, GPX1, GPX2, GRPEL1, GSS, GSTK1, GUCY2C, HASPIN, HDHD3, HEPH, HEPHL1, HEXB, HMGCS2, HNF1B, HNF4A, HOOK2, HPDL, HSBP1, HSD3B1, HSPE1, HTATIP2, ICA1,
ICAM2, IDH3A, IGLC2, ING3, INIP, INPP5D, ISCA2, ITFG1, KALRN, KDELR1, KIAA1191, KIAA1671, KIF16B, KIF1C, KIT, KLF3, KMT2C, KRTCAP3, LAD1, LAMTOR5, LARGE2, LBR, LCORL, LGALS3, LGALS4,
LIN7C, LIPC, LLGL2, LMBR1, LMTK2, LMTK3, LPCAT2, LRP11, LRRC1, LRRC45, LRRC57, LRRC75A, LRRIQ1, LY75, LZTS2, LZTS3, M6PR, MACROD1, MAEL, MAP3K11, MAP7, MAPK11, MARS2, MCEE, MCTP2,
MDH2, MEP1A, METAP1D, METTL4, MGAT3, MGAT4B, MINK1, MISP, MKRN1, MLEC, MLLT6, MMP15, MPP3, MROH1, MRPL12, MRPL21, MRPL42, MRPL49, MRPL50, MRPL53, MRPL54, MRPS18C, MSRB2, MSTN, MT-CO2,
MT-CYB, MT-ND3, MTCH2, MTIF3, MTRES1, MUC13, MYH14, MYH15, MYO15B, MYO1A, MYO1D, MYO7A, NAXD, NCKIPSD, NDUFA2, NDUFA3, NDUFA5, NDUFA7, NDUFA8, NDUFAF2, NDUFB11, NDUFB6, NDUFC1, NDUFS6, NDUFS8,
NDUFV2, NDUFV3, NEO1, NGRN, NHLRC3, NIPA2, NIT2, NKD2, NMNAT3, NOL4L, NOSTRIN, NOTUM, NPEPL1, NPNT, NT5C, NTHL1, NUDT15, NUP98, OAF, OCLN, OLAH, PAGR1, PAMR1, PARD3B, PAXX,
PCBD1, PCBD2, PCCA, PCCB, PCDHB13, PCK1, PCYT1A, PDF, PDHA1, PDHB, PDHX, PDIA3, PDK3, PDLIM2, PDZD11, PEX14, PEX26, PHF2, PIGL, PLEKHB1, PLEKHJ1, PLLP, PMEPA1, POC1B-GALNT4, POF1B,
POM121, PPA2, PPFIBP2, PPIF, PPTC7, PRDM10, PRDX5, PRELID1, PRELID3B, PRKAR2A, PRR15, PRUNE2, PTGR3, PTP4A1, PTPN3, PTPRK, PUS1, PYURF, QSOX1, QTRT2, RAB11A, RAB22A, RAD52, RAE1, RBP2,
RHOU, RLBP1, RNASE1, RNASET2, RYK, SATB1, SATB2, SCRIB, SDHAF4, SDHC, SDHD, SELENOF, SERINC5, SERPINI1, SESN3, SFT2D2, SFXN4, SFXN5, SGK2, SGSM2, SH3BGRL2, SH3D19, SH3YL1, SHH, SIGIRR,
SIKE1, SLC12A2, SLC22A3, SLC25A11, SLC25A15, SLC25A37, SLC25A40, SLC25A46, SLC27A2, SLC2A8, SLC30A9, SLC33A2, SLC35A3, SLC35C1, SLC38A3, SLC43A2, SLC67A2, SLC7A8, SLC9A3, SNED1, SP6, SPAG1, SPINK1, SPRR1A, SQOR,
SRPX2, SRSF10, SRSF2, SRSF3, SRSF7, SSBP1, ST18, STAM2, STT3B, STX16, STX6, SUCLA2, SUCLG1, SUCLG2, SULT1A1, SULT2A1, SUMF1, SYNRG, SYT7, TACC2, TAFAZZIN, TFEB, TGFBI, TIMCC, TIMP1,
TMCC2, TMEM141, TMEM175, TMEM179B, TMEM186, TMEM208, TMEM222, TMOD3, TMPRSS2, TNS4, TOLLIP, TPD52L1, TPRN, TRAF1, TRAF5, TRIM14, TRIM68, TRPM2, TSHZ2, TSPAN1, TSPAN8, TST, TTC19, TXNIP, TXNL4B,
UBP1, UQCC2, UQCRB, UQCRC1, USH1C, USH2A, USP54, USP6NL, UTY, VAPB, VIL1, VWA2, WNT11, WNT16, XYLT1, YAP1, YIPF6, ZBTB44, ZC3H18, ZDHHC2, ZDHHC3, ZFAND2B, ZNF280D, ZNF524, ZNF597,
ZNF703, ZNF830
